basal cells 1 control Vs COPD
Homo sapiens, Enrichr library Enrichr Users Contributed Lists 2020

Set type: gene lists contributed by users
Resource: https://maayanlab.cloud/Enrichr

Genes (51):
ADH7, ALDH3A1, APOL1, APOL2, BST2, CALML3, CDH6, CKB, DNAJC15, FBLN1, FGFBP1, G0S2, GJB2, GJB6, GSTM3, HELZ2, IFI27, IFI27L1, IFI27L2, IFI44L, IGFBP6, IRF7, ISG15, ITGB1, KRT13,
KRT15, KRT4, LGALS7, LGALS7B, MALL, MT1X, MT2A, MX1, MX2, OAS1, OASL, PNPT1, PTAFR, RBCK1, RPS26, RPS26P11, SERPINB2, SPON2, TENM2, TNC, TRIB3, UPK1B, UPP1, USP18, USP41P,
XAF1
